# HOXD8 (homeobox D8)

Organism: Homo sapiens
Source: ChEA3 tissue library, osteoblast
Content: genes co-expressed with the factor in samples of this tissue

Co-expressed genes (300):
HOXD4, HOXA4, AC009336.19, HOXC6, HOXA9, BARX1, HOXC4, HOXA3, HOXD3, HOXC10, RAC2, HOXD1, MYPN, RELN, HOXA7, HOXC5, HOXA1, BNIP3P1, HOXA5, TBX15, SRGAP1, HOXD9, SPDYE5, RP3-507I15.1, ATP5MGP2,
HOXC8, MGST1, RNASET2, MTND2P28, TRH, FER1L4, RPS20P22, MTND5P11, RP11-231C14.4, HOXA10, STAC, RP11-255I10.1, LDHAP4, SKAP2, KLHL2P1, HOXA2, MAPK3, NPIPA7, FRMPD4, COMP, RPL36AP15, NPAS2, AC098614.2, RP11-334L9.1, MTATP6P1,
CD68, CASP8, HOXC9, RP11-51F16.8, FGF7P1, CKS1BP3, SKINT1L, AC073072.7, STXBP1, CFAP96, ASNSP4, HMGN2P23, RP11-481E4.1, RP11-1012A1.4, RP3-437C15.1, SNRPFP1, HMGN2P3, DOK1, RP11-386G11.11, PPP1R14BP3, AC243587.1, HMGN2P5, HOXA13, AC079922.2, PRG4,
RWDD4P2, RP11-430C1.2, AC009302.2, ARLN, MTND2P9, RP11-234A1.1, LLNLF-176F2.1, RP11-761N21.2, RPS26P34, ECM1, GS1-184P14.2, RP11-681N23.1, ERGIC1, NPIPB3, RP11-713H12.1, DLX3, RPL18AP3, RP11-474G23.1, FST, RP11-402P6.12, FRG1BP, RPL36AP39, PARP3, ICAM2, CTC-512J14.7,
CTB-63M22.1, CD4, VEGFC, LDOC1, AC024592.12, EEF1A1P5, SPTLC1P1, FDX1P1, JADE1, LHX9, ELL2, ANKRD37, JSRP1, EVX1, BNIP3, PPFIA4, SNHG28, EEF1A1P16, RP11-261C10.7, STMN2, KRT18P10, RPL36P16, RP11-212D19.4, GYS1, MBD2,
VKORC1, GPER1, ADAMTS16, RPS20P24, CTD-2342I9.1, RP11-436H11.1, SPAG4, TPM3P8, RPL3P4, GPC5, VWA1, FTH1P15, CCL28, RP11-274B21.2, CTD-2244C20.1, RP11-166B2.1, AQP7P1, GAPDHP70, RERGL, EEF1A1P11, PDK1, SPOCK1, KRT18P44, ASCL2, ELFN2,
F8, FOXI3, AK2P2, HOXA11, PES1P2, YIPF3, RP11-85G20.2, GLTP, IGFBP3, GTF2IP13, SH3BGR, RHOT1P3, RPS4XP20, RP11-347C12.1, ALKBH5, RP11-244H3.4, ZMYND8, AC022210.2, SNRPEP4, MTCYBP7, TRAM2, PLEKHA2, ALDOC, RP11-934B9.3, RPS4XP11,
PFKL, MNMIP1, GPR146, VN1R2, AC104843.3, MAPRE2, CERCAM, NBEAL1, CTD-2369P2.12, NRN1, RAPGEF3, AC023283.1, RPS20P2, CDA, RP11-447L10.1, RPS26P28, RP11-598P20.5, FEZ2, CLEC3B, NBPF6, KRTAP1-5, RP11-144C15.2, KCNA7, RPL23AP59, EIF4HP1,
BNIP3L, GOLM1, DCLK2, TCP11L1, LDHAP7, SLC1A1, CD99, RP1-317E23.6, CTB-60B18.22, RPL6P27, EPB41L1, RIPK3, KB-226F1.4, RP11-568K15.1, PLOD1, SYNPO, RP11-326E7.1, MXI1, AC108938.5, SH3TC1, RP5-1099D15.1, HTR6, TRIM29, ANG, ABCC11,
TG, ZNF395, IGFBP6, AC092642.1, DEPP1, RP11-819M15.2, CES1P1, RP11-507E23.1, HOXA6, TBX19, NUS1P1, OR51J1, LXN, SLC38A5, THBS4, CALCOCO2, PYGM, ISLR, S100B, RP11-474D14.2, PMS2CL, CCDC89, TIMP3, KIAA2013, ARHGEF34P,
ADPRHL1, NFASC, RPS16P9, NKX2-2, MTCYBP18, CYCSP1, SLC25A5P2, RTN4RL1, RP1-309K20.6, RCN3, KDM4B, SYT7, PLOD2, DHRS9, SLC35E1, POTEKP, PHF21A, NMNAT2, KAT6B, CCDC188, SCUBE3, RNASE4, GPI, AC009487.6, HSBP1L1,
KHDRBS3, HMGN2P38, KCTD11, SNAPC1, P4HA1, PTGER2, HERC4, ATP6V1G2-DDX39B, CCNB1IP1P1, FAM86HP, BTBD8, PPP1R3G, SCN8A, ST13P12, RP11-834C11.12, STK4, FGFR1, FBLN7, SLC16A3, KCNC4, ROS1, GNRHR2P1, PRELID3BP5, NPIPA2, ISLR2
